Relations of Homo sapiens LETM1 in MSigDB transcription factor motif sets, through Pathway Commons

LETM1 has its expression controlled by ESR1; ESRRA; TCF3.